Organism: Homo sapiens
Source: Harmonizome dataset GO Biological Process Annotations 2025
Set type: biological process
Association: gene-biological process associations from curated gene annotations
Measurement: association by literature curation

Genes (12):
- CTSG (cathepsin G)
- EMILIN1 (elastin microfibril interfacer 1)
- EMILIN2 (elastin microfibril interfacer 2)
- F11R (F11 receptor)
- GP6 (glycoprotein VI platelet)
- IL6 (interleukin 6)
- IL6R (interleukin 6 receptor)
- IL6ST (interleukin 6 cytokine family signal transducer)
- JAK2 (Janus kinase 2)
- MFSD2B (MFSD2 lysolipid transporter B, sphingolipid)
- MMRN1 (multimerin 1)
- PDPN (podoplanin)

Gene list: positive regulation of platelet aggregation
Any process that activates or increases the frequency, rate or extent of platelet aggregation. Platelet aggregation is the adhesion of one platelet to one or more other platelets via adhesion molecules. (Gene Ontology, GO_1901731)
Link: http://amigo.geneontology.org/amigo/term/GO:1901731
